Abnormal sacroiliac joint morphology
Homo sapiens, Human Phenotype Ontology gene annotations

An anomaly of the sacroiliac joint, which connects the base of the spine (sacrum) to the ilium (a hip bone).

Identifier: HP:0100781
Synonyms: Abnormality of the sacroiliac joint
Parent terms: is a Abnormal joint morphology; is a Abnormal ilium morphology; is a Abnormal sacrum morphology
Child terms with annotated genes: Sacroiliac arthritis (1); Sacroiliac joint synovitis (1); Wide sacroiliac joint (1)

Genes with this phenotype in their diseases (5):
- DMP1 (dentin matrix acidic phosphoprotein 1): Autosomal recessive hypophosphatemic rickets (ORPHA:289176, frequent)
- TWIST2 (twist family bHLH transcription factor 2): Focal facial dermal dysplasia type III (ORPHA:1807, very frequent)
- TNFRSF1A (TNF receptor superfamily member 1A): Tumor necrosis factor receptor 1 associated periodic syndrome (ORPHA:32960, occasional)
- FGFR3 (fibroblast growth factor receptor 3): Thanatophoric dysplasia type 1 (ORPHA:1860, very frequent)
- ENPP1 (ectonucleotide pyrophosphatase/phosphodiesterase 1): Autosomal recessive hypophosphatemic rickets (ORPHA:289176, frequent)

Further genes annotated to more specific terms (3):
- HLA-B (major histocompatibility complex, class I, B)
- PHEX (phosphate regulating endopeptidase X-linked)
- RUNX2 (RUNX family transcription factor 2)
